Organism: Mus musculus
Source: miEAA, GO Annotations indirect mature

microRNAs (20):
mmu-miR-106b-5p mmu-miR-129-5p mmu-miR-142a-5p mmu-miR-15a-5p mmu-miR-17-5p mmu-miR-181a-5p mmu-miR-20a-5p mmu-miR-3062-5p mmu-miR-30a-5p mmu-miR-30b-5p mmu-miR-30c-5p mmu-miR-30d-5p mmu-miR-30e-5p mmu-miR-340-5p mmu-miR-34b-5p mmu-miR-384-5p mmu-miR-5101 mmu-miR-539-5p mmu-miR-741-3p mmu-miR-9-5p

microRNA set: mesenchymal cell differentiation involved in kidney development (GO:0072161)
